Organism: Homo sapiens
Source: miEAA, miRTarBase mature

microRNAs (1):
- hsa-miR-192-5p

microRNA set: SBDSP1
